# temporal arteritis

Organism: Xenopus laevis
Source: Alliance of Genome Resources disease annotations
Evidence codes: IEA electronic annotation

A central nervous system vasculitis that is characterized by inflammation of the lining of arteries, often arteries in the head.

Associated genes (24):
- crh.L (corticotropin releasing hormone L homeolog): implicated via orthology, IEA based on CRH (Hsa)
- crh.S (corticotropin releasing hormone S homeolog): implicated via orthology, IEA based on CRH (Hsa)
- crp.2.L (C-reactive protein, pentraxin-related, gene 2 L homeolog): marker via orthology, IEA based on CRP (Hsa)
- crp.2.S (C-reactive protein, pentraxin-related, gene 2 S homeolog): marker via orthology, IEA based on CRP (Hsa)
- crp.4.L (C-reactive protein, pentraxin-related, gene 4 L homeolog): marker via orthology, IEA based on CRP (Hsa)
- crp.L (C-reactive protein, pentraxin-related L homeolog): marker via orthology, IEA based on CRP (Hsa)
- dll1.L (delta-like 1 L homeolog): marker via orthology, IEA based on DLL1 (Hsa)
- dll1.S (delta-like 1 S homeolog): marker via orthology, IEA based on DLL1 (Hsa)
- ifng.L (interferon gamma L homeolog): implicated via orthology, IEA based on IFNG (Hsa)
- ifng.S (interferon gamma S homeolog): implicated via orthology, IEA based on IFNG (Hsa)
- il18.L (interleukin 18 gene 1 L homeolog): implicated via orthology, IEA based on IL18 (Hsa)
- il18.S (interleukin 18 gene 1 S homeolog): implicated via orthology, IEA based on IL18 (Hsa)
- il21r.L (interleukin 21 receptor L homeolog): implicated via orthology, IEA based on IL21R (Hsa)
- il21r.S (interleukin 21 receptor S homeolog): implicated via orthology, IEA based on IL21R (Hsa)
- jag1.L (jagged 1 L homeolog): marker via orthology, IEA based on JAG1 (Hsa)
- jag1.S (jagged 1 S homeolog): marker via orthology, IEA based on JAG1 (Hsa)
- mbl2.L (mannose binding lectin 2 L homeolog): implicated via orthology, IEA based on MBL2 (Hsa)
- mfge8.L (milk fat globule-EGF factor 8 protein L homeolog): implicated via orthology, IEA based on MFGE8 (Hsa)
- mfge8.S (milk fat globule-EGF factor 8 protein S homeolog): implicated via orthology, IEA based on MFGE8 (Hsa)
- mmp2.S (matrix metallopeptidase 2 S homeolog): implicated via orthology, IEA based on MMP2 (Hsa)
- mmp9.2.L (matrix metallopeptidase 9 gene 2 L homeolog): implicated via orthology, IEA based on MMP9 (Hsa)
- mmp9.2.S (matrix metallopeptidase 9 gene 2 S homeolog): implicated via orthology, IEA based on MMP9 (Hsa)
- mmp9.S (matrix metallopeptidase 9 gene 1 S homeolog): implicated via orthology, IEA based on MMP9 (Hsa)
- ptpn22.L (protein tyrosine phosphatase non-receptor type 22 L homeolog): implicated via orthology, IEA based on PTPN22 (Hsa)

Identifier: DOID:13375
Synonyms: cranial arteritis; giant cell aortic arteritis; giant cell aortitis; Giant Cell Aortitis, Horton's; Giant Cell Arteritis; Horton's Disease
Parent terms: is a autoimmune disease of central nervous system; is a autoimmune disease of cardiovascular system; is a central nervous system vasculitis; is a primary immunodeficiency disease; is a Arteritis; is a vascular skin disease
